Gene list: Carbon baby syndrome
Species: Homo sapiens
Database: Enrichr library Rare Diseases AutoRIF ARCHS4 Predictions
Set type: genes associated with a disease
Resource: https://amp.pharm.mssm.edu/geneshot/

Genes (200):
ABCD1, ABHD12, ABTB2, ACP2, ACP5, ADORA2A, AKT1S1, ALDH4A1, AMDHD2, AMPD3, AP5Z1, APH1A, APOC1, APOE, ARHGEF10L, ATF5, BCL3, C1QA, C1QC, C2, CAPG, CCR5, CCRL2, CD14, CD163,
CD274, CD40, CD68, CEBPB, CERS2, CFB, CH507-9B2.1, CHMP4B, CLCN7, CREG1, CSF1R, CTSA, CTSB, CTSD, CTSL, CTSZ, CXCL16, CYBA, CYP27A1, DHX58, DNASE1L1, DPP7, DRAM1, EHD1, EMILIN2,
ENG, EPHX1, EPOP, F2, FAM20C, FCGRT, FLVCR2, FOLR2, FTH1, FTL, FUCA1, FURIN, GAA, GBA1, GM2A, GNS, GPR84, GPX1, GRAMD1A, GRINA, GRN, GSTO1, HEXB, HM13, HS1BP3,
ICAM1, IER3, IFI30, IFNGR2, IL1RN, IL27, INSIG1, IRAK2, IRF5, KCNK13, KCNN4, KMO, LACTB, LAMP1, LDHD, LGMN, LHFPL2, LILRB2, LILRB4, LILRB5, MAFG, MAN2B1, MAP2K3, MAPKAPK2, MCRIP2,
METRNL, MGAT1, MMP19, MMP9, MOB3C, MOGS, MSC, MST1, NAGLU, NECTIN2, NFKB2, NFKBIE, NINJ1, NIPAL4, NPC2, NPL, NR1H3, NUCB1, OGFR, OSCAR, OSGIN1, P2RY6, P4HB, PAH, PCK2,
PFKFB3, PI4K2A, PILRA, PIM3, PKD2L1, PLAUR, PLD3, PLEKHM2, PLEKHO2, POR, PPIF, PSAP, PTPN1, RAB20, RAB35, RAB3IL1, RAB5C, RAB7B, RASL11A, RELB, RILP, RNASE1, RNF19B, RNH1, RP11-295K3.1,
SBNO2, SDF4, SDS, SEPHS2, SIGLEC1, SIRPA, SLAMF7, SLC15A3, SLC2A6, SLC38A10, SLC43A2, SLC43A3, SLC49A3, SLC66A2, SLCO2B1, SOCS3, SPHK1, SPSB1, SQOR, SQSTM1, SRC, SRXN1, STAB1, TICAM1, TMBIM1,
TMEM127, TMEM51, TMEM63B, TNFAIP2, TNFRSF1B, TNFSF9, TNIP1, TNS3, TOM1, TPCN1, TPP1, TPRA1, TRAF1, TREM2, TRIP10, TSPAN4, TYMP, TYROBP, UNC93B1, VAC14, VSIG4, WDR81, XXBAC-BPG116M5.17, ZC3H12A, ZDHHC5
